# TG(22:5(4Z,7Z,10Z,13Z,16Z)/24:0/20:5(5Z,8Z,11Z,14Z,17Z))

Organism: Homo sapiens
Source: Harmonizome dataset HMDB Metabolites of Enzymes
Set type: metabolite
Association: protein-metabolite associations by manual literature curation
Measurement: association by literature curation

Genes (34):
- LPL (lipoprotein lipase)
- PNLIPRP1 (pancreatic lipase related protein 1)
- LIPA (lipase A, lysosomal acid type)
- LIPF (lipase F, gastric type)
- APOA1 (apolipoprotein A1)
- LIPC (lipase C, hepatic type)
- CPT2 (carnitine palmitoyltransferase 2)
- DGAT2 (diacylglycerol O-acyltransferase 2)
- PNPLA4 (patatin like domain 4, phospholipase and triacylglycerol lipase)
- MOGAT1 (monoacylglycerol O-acyltransferase 1)
- PNPLA3 (patatin like domain 3, 1-acylglycerol-3-phosphate O-acyltransferase)
- CEL (carboxyl ester lipase)
- CPT1B (carnitine palmitoyltransferase 1B)
- MOGAT3 (monoacylglycerol O-acyltransferase 3)
- APOA5 (apolipoprotein A5)
- MOGAT2 (monoacylglycerol O-acyltransferase 2)
- LIPE (lipase E, hormone sensitive type)
- APOE (apolipoprotein E)
- P4HB (prolyl 4-hydroxylase subunit beta)
- CETP (cholesteryl ester transfer protein)
- PLB1 (phospholipase B1)
- CPT1A (carnitine palmitoyltransferase 1A)
- MTTP (microsomal triglyceride transfer protein)
- DGAT1 (diacylglycerol O-acyltransferase 1)
- CD36 (CD36 molecule (CD36 blood group))
- PNLIPRP2 (pancreatic lipase related protein 2 (gene/pseudogene))
- SLC27A1 (solute carrier family 27 member 1)
- CES1 (carboxylesterase 1)
- APOC3 (apolipoprotein C3)
- MGLL (monoglyceride lipase)
- APOA4 (apolipoprotein A4)
- PNLIP (pancreatic lipase)
- LIPG (lipase G, endothelial type)
- APOB (apolipoprotein B)

Link: http://www.hmdb.ca/metabolites/HMDB54961
